# androgen biosynthetic process (GO:0006702)

Organism: Mus musculus
Source: miEAA, GO Annotations indirect mature

microRNAs (2):
- mmu-miR-124-3p
- mmu-miR-146a-5p
